# TG(18:4(6Z,9Z,12Z,15Z)/18:4(6Z,9Z,12Z,15Z)/22:6(4Z,7Z,10Z,13Z,16Z,19Z))

Organism: Homo sapiens
Source: Harmonizome dataset HMDB Metabolites of Enzymes
Set type: metabolite
Association: protein-metabolite associations by manual literature curation
Measurement: association by literature curation

Genes (34):
PNLIPRP2, LIPF, APOA5, MOGAT2, MOGAT1, MTTP, CETP, APOE, LIPA, LIPG, P4HB, PNLIP, CPT1B, CEL, CPT1A, MGLL, SLC27A1, APOB, DGAT2, PNLIPRP1, APOA4, CD36, LIPE, PNPLA3, CPT2,
MOGAT3, APOC3, APOA1, PNPLA4, PLB1, DGAT1, CES1, LPL, LIPC

Link: http://www.hmdb.ca/metabolites/HMDB55505
